Organism: Mus musculus
Source: Enrichr library CellMarker 2024
Set type: marker genes of a cell type
Resource: http://bio-bigdata.hrbmu.edu.cn/CellMarker/

Genes (9):
Il17f KLK2 Fosl2 Rbpj Irf4 Rora Tmem176a Cish Rorc

Gene list: T Helper 17(Th17) Cell Brain Mouse
